# rough endoplasmic reticulum

Organism: Gallus gallus
Source: Gene Ontology annotations
Aspect: cellular component
Evidence codes: IBA biological aspect of ancestor; IEA electronic annotation; ISS sequence or structural similarity

The rough (or granular) endoplasmic reticulum (ER) has ribosomes adhering to the outer surface; the ribosomes are the site of translation of the mRNA for those proteins which are either to be retained within the cisternae (ER-resident proteins), the proteins of the lysosomes, or the proteins destined for export from the cell. Glycoproteins undergo their initial glycosylation within the cisternae.

Genes annotated directly (6):
- LRAT (lecithin retinol acyltransferase (phosphatidylcholine--retinol O-acyltransferase)): is active in, IBA | located in, IEA
- A0A8V0YFA7: is active in, IBA | located in, IEA
- F12 (coagulation factor XII): is active in, IBA | located in, IEA
- RPL27 (ribosomal protein L27): located in, IEA; ISS
- A0A8V0Z537: is active in, IBA
- LIN28A (lin-28 homolog A): located in, IEA; ISS

Genes annotated directly: located in, IEA (21):
RPS23, PKLR, PLOD2, RPS21, A0A8V1AFT8, SYNE3, MYOC, CA4, HM13, LOC121108177, SUCO, STAU1, TMCC1, HCRT, RPS29, PSEN1, PTGDS, ZC3H12A, CDKAL1, RPL4, TMEM97

Further genes annotated to more specific terms (14):
ALG5, ARL6IP1, CCDC47, LRPAP1, MACO1, PI4KB, PIGA, PLOD1, SEC61A1, SEC61A2, SEC61B, SEC63, SRPRA, SRPRB

Identifier: GO:0005791
Synonyms: RER; rough ER
Parent terms: is a endoplasmic reticulum
Child terms with annotated genes: rough endoplasmic reticulum membrane (17); rough endoplasmic reticulum lumen (1)
